# PMC6097700-pgen.1007515.s012.xlsx-S6 Table-S6 Table Full Gene Names Their Known Biology And Associated Phenotypes For Associated Genes From The SATB2 NuRD And SATB2 Cort Gene-Sets SATB2

Organism: Homo sapiens
Source: Enrichr library Rummagene transcription factors
Set type: gene sets mined from supplementary tables of open-access papers
Resource: https://rummagene.com/

Genes (23):
RILPL2, SEMA6D, ATXN1, AFF3, KCNN2, ZDHHC2, ATF7IP, TBR1, OLFM4, DENND1B, BCL11B, KLF9, FOXP2, NFIB, NEGR1, GLCCI1, CLU, LUZP2, EXOC4, RABEP2, GATAD2A, DCC, MEF2C

Study: PMC6097700
